microRNA set: ADCY3
Species: Homo sapiens
Database: miEAA, miRTarBase mature

microRNAs (4):
- hsa-miR-1296-5p
- hsa-miR-1301-3p
- hsa-miR-877-5p
- hsa-miR-124-3p
